Disease: autosomal dominant Emery-Dreifuss muscular dystrophy 2
Species: Rattus norvegicus
Database: Rat Genome Database disease ontology annotations
Description: An Emery-Dreifuss muscular dystrophy that has material basis in an autosomal dominant mutation of the LMNA gene on chromosome 1q22.
Identifier: DOID:0070247
Synonyms: autosomal dominant limb-girdle muscular dystrophy type 1B; EDMD2; EMD2; Emery Dreifuss muscular dystrophy 2; Emery-Dreifuss muscular dystrophy, autosomal dominant; Hauptmann-Thannhauser muscular dystrophy
Parent terms: is a autosomal dominant limb-girdle muscular dystrophy; is a Autosomal Emery-Dreifuss Muscular Dystrophy
Evidence codes: ISO sequence orthology

Genes annotated directly (3):
- Syne2 (spectrin repeat containing nuclear envelope protein 2): ISO from ClinVar PMID:25741868
- Lmna (lamin A/C): ISO from OMIM; ISO from ClinVar PMID:10080180; ISO PMID:10080180; 5 more
- Tmem43 (transmembrane protein 43): ISO from ClinVar PMID:25741868
